Influenza A virus (A/chicken/Germany/N/1949(H10N7)): curated Gene Ontology annotations
Source: UniProt-GOA
Evidence codes: ISS sequence or structural similarity

host cell cytoplasm (cellular component, GO:0030430)
- PA (Protein PA-X): located in, ISS

host cell mitochondrion (cellular component, GO:0033650)
- PB2 (PB2-S1): located in, ISS

host cell nucleus (cellular component, GO:0042025)
- PA: located in, ISS
